microRNA set: Prdm9
Species: Mus musculus
Database: miEAA, miRTarBase mature

microRNAs (5):
mmu-miR-298-5p, mmu-miR-709, mmu-miR-759, mmu-miR-5135, mmu-miR-1195
